# saccharopine dehydrogenase (NADP+, L-lysine-forming) activity

Organism: Homo sapiens
Source: Gene Ontology annotations
Aspect: molecular function
Evidence codes: EXP inferred from experiment; IEA electronic annotation; IMP mutant phenotype

Catalysis of the reaction: L-saccharopine + H2O + NADP+ = 2-oxoglutarate + L-lysine + H+ + NADPH.

Genes annotated directly (1):
- AASS (aminoadipate-semialdehyde synthase): enables, IMP PMID:10775527; EXP PMID:463877; IEA

Identifier: GO:0047130
Parent terms: is a saccharopine dehydrogenase activity
